Transcription factor: MYB (MYB proto-oncogene, transcription factor)
Organism: Homo sapiens
Source: UniBind robust binding sites (part 5 of 7)
Method: ChIP-seq peaks with a well-placed motif match, within 1000 bases of a transcription start site; from most of the collection's experiments

Genes with a site, most supported first, continued:
ENSG00000288851, LINC02828, RIPOR2, AL133268.3, U91328.2, H4C1, H3C2, H3C3, H1-2, ENSG00000216331, H2AC8, H3C6, H1-3, H2BC9, H2AC10P, H2BC10, ENSG00000290789, LOC101928743, HCG11, HMGN4, ABT1, H2BC12, POM121L2, AL021918.3, H3C10,
H4C12, H3C12, ZNF165, ENSG00000226314, ZKSCAN3, ZSCAN12, ENSG00000287279, AL645939.4, AL645939.5, PPP1R11, AL662873.1, PRR3, MRPS18B, PPP1R10, FLOT1, ENSG00000272273, HCG20, NFKBIL1, ATP6V1G2, NCR3, ENSG00000289637, SKIC2, NELFE, RNF5, AGPAT1,
ENSG00000225914, HLA-DRA, TAP1, HLA-DMA, ENSG00000248993, MIR219A1, RING1, ENSG00000288751, ENSG00000223457, B3GALT4, ENSG00000289100, TAPBP, SYNGAP1, ZBTB9, ENSG00000274259, BAK1, UQCC2, KRT18P9, ENSG00000288879, SMIM29, SMIM29-AS1, NUDT3, FANCE, ENSG00000246982, RAB44,
PI16, ENSG00000204110, BTBD9, DNAH8, ENSG00000236355, OARD1, LINC01276, USP49, MRPS10, UBR2, RPL7L1, AL035587.3, PTCRA, PPP2R5D, PPP2R5D-DT, CUL7, CUL9, DNPH1, TTBK1, EXOSC8P1, HSP90AB1, AARS2, ENPP4, AL035701.1, PAQR8,
TMEM14A, FBXO9, RAB23, KHDRBS2, PHF3, RNA5SP208, AL646090.2, ENSG00000290002, SLC17A5, TMEM30A-DT, SENP6, HMGN3, HMGN3-AS1, ELOVL4, LOC124901351, RPL35AP18, AL360157.1, ME1, TBX18, ENSG00000271793, RNGTT, ENSG00000289931, SRSF12, CASP8AP2, LOC124901507,
MMS22L, MIR2113HG, RTN4IP1, QRSL1, ENSG00000289020, BEND3, ENSG00000280135, Z95118.2, RNY3P11, ZBTB24, ZBTB24-DT, SLC16A10, FYN, LINC02518, MROCKI, RWDD1, ENSG00000289304, KPNA5, MCM9, AL137009.1, FAM184A, SMPDL3A, HEY2, MIR548H5, ENPP1,
LINC01013, ENSG00000280155, VNN1, VNN3P, VNN2, SLC18B1, TBPL1, AL355881.1, MYB, MTFR2, BCLAF1, LOC124901408, ENSG00000286646, MAP3K5, IFNGR1, ENSG00000230533, ENSG00000218499, CCDC28A, CCDC28A-AS1, HECA, LOC100129844, CITED2, LINC01625, ENSG00000234147, ENSG00000257065,
RAB32, ENSG00000289851, STXBP5-AS1, LUADT1, STXBP5, RPSAP40, LATS1, LRP11-AS1, PLEKHG1, AL450344.3, CNKSR3, LOC101928868, ENSG00000288520, LOC115308161, TMEM242, ENSG00000271040, MIR3692, AL391863.2, SNX9-AS1, TMEM181, SYTL3, TAGAP, ENSG00000288845, LOC124901449, LPAL2,
LOC101929297, SFT2D1, LOC100289495, ENSG00000249141, AL354892.1, AL354892.2, FAM20C, LOC105375118, AC147651.3, PDGFA-DT, GET4, ADAP1, GPR146, MAFK, ELFN1-AS1, MAD1L1, ENSG00000230914, RADIL, RNF216P1, RBAK, RBAK-RBAKDN, WIPI2, TNRC18, ENSG00000290091, FBXL18,
ENSG00000235944, ENSG00000291099, FAM220A, SMIM10L3, RAC1, GRID2IP, C1GALT1, ICA1, ENSG00000229970, ENSG00000244239, VWDE, ETV1, RPL6P21, ANKMY2, BZW2, LOC101927609, ENSG00000283321, LINC02889, HDAC9, TWIST1, AC003986.3, STEAP1B-AS1, SNHG26, KLHL7, ENSG00000230658,
FAM221A, AC006026.3, SNX10-AS1, HOXA1, HOTAIRM1, ENSG00000276528, ENSG00000277469, ENSG00000278708, HIBADH, TAX1BP1, TAX1BP1-AS1, JAZF1, ENSG00000234336, AC005162.2, CPVL, PRR15, ENSG00000225264, DPY19L2P3, AC007036.3, GGCT, ENSG00000290103, RP9P, DPY19L2P1, AC006960.3, GPR141,
ENSG00000290149, TRGJP2, TRGC1, TRGJP1, ENSG00000231916, TRGV5, YAE1-DT, YAE1, RALA, AC004837.4, PSMA2, MRPL32, ENSG00000256646, STK17A, MRPS24, UBE2D4, POLD2, OGDH, PURB, AC004854.2, HUS1, ZPBP, ENSG00000287521, FIGNL1, ENSG00000290114,
ENSG00000280890, VOPP1, LINC02848, AC092634.4, ENSG00000227910, ENSG00000287588, ZNF680, ZNF138, ZNF273, ENSG00000272693, LINC03006, GUSB, ASL, CRCP, ENSG00000290090, RABGEF1P1, KCTD7, ENSG00000284461, RN7SL43P, SBDSP1, BCL7B, CLDN3, CLDN4, METTL27, EIF4H,
CLIP2, ENSG00000287815, AC211433.2, PMS2P3, HIP1, RHBDD2, CCDC146, ENSG00000214439, ENSG00000291121, SEMA3D, DPY19L2P4, ENSG00000105793, ENSG00000280440, CDK14, AC002456.1, GATAD1, TMBIM7P, FAM133B, SGCE, PEG10, ENSG00000231170, SEM1, DLX6, SDHAF3, PDAP1,
BUD31, ATP5MF, ATP5MF-PTCD1, ZSCAN25, AZGP1P1, PILRA, SLC12A9, SLC12A9-AS1, SERPINE1, ENSG00000278586, SH2B2, POLR2J3-UPK3BL2, POLR2J3, ENSG00000235354, NAMPT, CCDC71L, PRKAR2B, HBP1, DLD, TMEM168, SMIM30, ENSG00000289630, PPP1R3A, TFEC, CAV2,
CAV2-DT, ST7-AS1, ENSG00000273596, ENSG00000288635, AASS, ENSG00000234418, NDUFA5, ENSG00000230820, GCC1, ARF5, IMPDH1, HILPDA, HILPDA-AS1, ENSG00000273184, METTL2B, ENSG00000242588, UBE2H, ENSG00000244036, MEST, ENSG00000277269, TSGA13, CHCHD3, RNU6-92P, ENSG00000273297, STMP1,
RNU6-1272P, ZC3HAV1L, FMC1, FMC1-LUC7L2, MKRN1, NDUFB2, NDUFB2-AS1, AC004918.4, OR9A4, TRBV8-1, TAS2R40, AC073342.2, TCAF1, ZNF398, ZNF212, ENSG00000288997, ZNF467, EIF2AP3, KCNH2, NOS3, PRKAG2, ENSG00000239911, ENSG00000214106, RBM33, RBM33-DT,
AC009403.2, LOC389602, NOM1, ENSG00000229365, UBE3C, LOC105375614, ENSG00000233038, ENSG00000225365, DYNC2I1, ERICH1, ENSG00000289473, MYOM2, RNA5SP251, DEFB1, ENSG00000248538, FDFT1, AC069185.1, DLC1, MICU3, ENSG00000289225, VPS37A, CNOT7, PDGFRL, MTUS1, ENSG00000245281,
LOC124900256, PSD3, SH2D4A, ENSG00000254064, PPP3CC, PEBP4-AS1, CHILL1, ENTPD4, ENSG00000253390, SLC25A37, MIR6876, PPP2R2A, TRIM35, PTK2B, EPHX2, CCDC25, RNU6-1276P, PNOC, AC021678.2, ENSG00000259196, DUSP4, UBXN8, RNF122, LNCMB2, AC124067.2,
AC124067.4, PLPBP, BRF2, AP006545.3, ASH2L, STAR, AC087623.3, AC069120.1, AC009630.2, AP3M2, AC103724.3, ENSG00000253186, ENSG00000254687, RPS20, SNORD54, ENSG00000253603, ENSG00000248578, CHCHD7, LINC00968, NSMAF, TOX-DT, TOX, AC068389.1, ENSG00000255397, GGH,
YTHDF3, ENSG00000270673, BHLHE22, LOC105375878, DNAJC5B, PPP1R42, NCOA2, LACTB2, XKR9, ENSG00000285579, MSC, MSC-AS1, TERF1, GDAP1, AC103952.1, CASC9, MRPS28, ENSG00000254181, LOC105375924, RMDN1, PARAIL, PIP4P2, TMEM67, MIR378D2, VIRMA,
VIRMA-DT, NDUFAF6, CFAP418, UQCRB, UQCRB-AS1, TSPYL5, MTDH, AP002982.2, LAPTM4B, MATN2, AC016877.3, OSR2, ENSG00000253217, LOC101927245, AZIN1, ENSG00000289653, DCSTAMP, ENSG00000251003, NUDCD1, ENY2, TAF2, AP005717.2, DEPTOR, ENSG00000245330, C8orf76,
ZHX1, ENSG00000250727, LOC101927588, TMEM65, LINC00964, LOC105375743, NSMCE2, WASHC5, ENSG00000253438, CASC11, MIR1208, AC011257.1, ENSG00000229140, CYRIB, PHF20L1, MIR7848, NDRG1, MTND2P7, AC105180.1, KHDRBS3, KCNK9, CHRAC1, ENSG00000280326, AGO2, PTK2,
SLC45A4, ENSG00000254197, LY6K, THEM6, LNCOC1, GFUS, SPATC1, HGH1, MROH1, FBXL6, SLC52A2, RECQL4, LRRC14, DDX11L5, ENSG00000231808, DOCK8, AL158832.1, LOC124902108, KANK1-AS1, RFX3, ENSG00000232104, ENSG00000288963, ENSG00000228322, AL353151.2, INSL6,
RANBP6, GLDC, LINC02851, NFIB, AL442638.1, PLIN2, HACD4, TUSC1, RIGI, TZMP1, NDUFB6, RPS11P4, NFX1, AQP3, SUGT1P1, ANKRD18B, DNAI1, FAM219A, ENSG00000230729, ENSG00000232983, IL11RA, FANCG, ATOSB, UNC13B, RUSC2,
LOC101926948, CCDC107, RMRP, CCIN, CLTA, TRMT10B, SLC25A51, SHB, ENSG00000183148, BX664727.3, ENSG00000291287, LOC105376060, LOC107984035, ENSG00000278077, ENSG00000288225, ENSG00000236816, ENSG00000184523, AL512625.2, PIP5K1B, FXN, ENSG00000285130, ENSG00000289159, ABHD17B, C9orf85, LINC01504,
LOC101927234, PCSK5, PCA3, ENSG00000237072, TLE1, TLE1-DT, FRMD3, UBQLN1, UBQLN1-AS1, HNRNPK, RMI1, AGTPBP1, AL353743.2, KIF27P2, TUT7, GAS1, GAS1RR, ENSG00000288903, SPIN1, SEMA4D, ENSG00000231799, LOC124902324, GADD45G, AL158071.4, SPTLC1,
BICD2, ANKRD19P, LOC101929748, ENSG00000288271, PCAT7, ENSG00000158169, AL161729.2, PTCH1, ERCC6L2-AS1, ERCC6L2, ZNF367, ENSG00000159712, TMOD1, XPA, TRMO, AL499604.1, ANP32B, GALNT12, LOC124902229, COL15A1, ENSG00000270412, TGFBR1, ENSG00000277465, STX17, ENSG00000255145,
MSANTD3, MRPL50, NIPSNAP3B, ABCA1, FKTN, FKTN-AS1, ENSG00000232486, KLF4, GNG10, UGCG, SUSD1, PRPF4, CDC26, WDR31, AL138895.1, TMEM268, TNFSF15, DELEC1, FBXW2, B3GALT9, C5, DAB2IP, TTLL11, PTGS1, PDCL,
WDR38, ENSG00000289285, GOLGA1, PBX3, ZNF79, LRSAM1, RPL12, MIR3960, ENG, ST6GALNAC6, ST6GALNAC4, CIZ1, TRUB2, COQ4, GLE1, PKN3, ZER1, KYAT1, LRRC8A, MIGA2, AL161785.2, IER5L, C9orf78, USP20, ABL1,
NUP214, AL358781.1, SETX, TSC1, MIR548AW, GTF3C5, LOC105376306, GBGT1, ENSG00000285245, SURF1, SURF2, SURF4, STKLD1, CAMSAP1, ENSG00000238058, UBAC1, TMEM250, DIPK1B, CLIC3, MAN1B1, MAN1B1-DT, ENTPD8, LINC00102, ARSL, MSL3,
ENSG00000282840, CLTRN, ENSG00000285602, AP1S2, SH3KBP1, SMS, CXorf58, APOO, EIF2S3, ZFX, ZFX-AS1, PDK3, PCYT1B, TAB3, LINC01281, ENSG00000289122, ATP6AP2, MED14, ENSG00000234636, CASK, FUNDC1, KDM6A, KRABD4, ZNF674-AS1, ZNF674,
SLC9A7, ENSG00000288759, NDUFB11, RBM10, USP11, ZNF41, CFP, FTSJ1, EBP, ENSG00000286268, TBC1D25, SLC35A2, ENSG00000279155, OTUD5, ENSG00000288908, WDR45, GPKOW, NUDT10, AL158055.1, AC233976.1, MAGED1, FAM156A, KANTR, AL591212.1, KDM5C,
SMC1A, RIBC1, VCF2, RRAGB, KLF8, FAAH2, AMER1, AL356317.2, ZC4H2, ZC3H12B, MSN, IGBP1, KIF4A, PDZD11, IL2RG, ENSG00000285171, MED12, LOC107985688, TAF1, PIN4, RPS4X, HDAC8, ENSG00000285547, PBDC1, ATP7A,
ENSG00000248503, P2RY10, BRWD3, LOC124905202, APOOL, DIAPH2-AS1, TRMT2B, BTK, GLA, HNRNPH2, ENSG00000223546, ENSG00000288597, MORC4, DNAAF6, NUP62CL, NCBP2L, AMMECR1, ENSG00000271400, LHFPL1, ENSG00000241743, DANT2, LINC01285, RPL39, LOC107985694, NKAP,
ENSG00000282933, XIAP, SH2D1A, RAB33A, RBMX2, GPC3, MIR106AHG, ZNF449, ZNF75D, INTS6L, INTS6L-AS1, MMGT1, SLC9A6, LINC00892, FMR1, FMR1-AS1, ENSG00000274086, IDS, EOLA1, ENSG00000241489, IDH3G, SSR4, HCFC1-AS1, MECP2, TKTL1,
TEX28, SLC10A3, GAB3, EEF1A1P31, CMC4, BRCC3, MTCP1, SPRY3, TMLHE, RPS4Y1, AC006040.1, AC010737.1, ENSG00000114374, AC011751.1, TTTY14, ENSG00000290385, ENSG00000225880, LINC01128, ENSG00000230021, FAM41C, NOC2L, HES4, C1orf159, LINC01342, MIR200B,
MIR429, AL390719.2, TNFRSF18, TNFRSF4, UBE2J2, ENSG00000230415, MRPL20, ATAD3B, ENSG00000284740, ENSG00000290916, ATAD3A, FNDC10, ENSG00000286989, GNB1-DT, PLCH2, AL139246.1, AL139246.4, PANK4, ENSG00000287828, ARHGEF16, TP73, LRRC47, RPL22, RNF207, ENSG00000226944,
HES3, AL031848.1, TNFRSF25, PLEKHG5, KLHL21, PHF13, VAMP3, ENSG00000270330, ERRFI1, ENSG00000238290, LOC124900452, ENSG00000270282, CA6, ENSG00000290109, LINC02606, PIK3CD-AS2, CLSTN1, UBE4B, CENPS, CENPS-CORT, AL139424.1, MTOR-AS1, FBXO44, NPPB, MFN2,
AL096840.2, TNFRSF1B, MIR7846, VPS13D, AC254633.1, CFAP107, LRRC38, LOC107984918, AGMAT, ENSG00000224321, FAM131C, ENSG00000291077, CPLANE2, SZRD1, BX284668.6, ENSG00000290122, MFAP2, PADI2, ENSG00000290096, MRTO4, EMC1, CAPZB, RNF186, UBXN10, ENSG00000226664,
ECE1-AS1, USP48, MIR6127, LUZP1, ENSG00000289014, HTR1D, ZNF436, ZNF436-AS1, AL109936.2, E2F2, ID3, LOC107984928, RPL11, PITHD1, ELOA-AS1, FUCA1, IFNLR1, ENSG00000232298, ENSG00000288982, NCMAP, ENSG00000264443, AL445471.2, ENSG00000261349, SELENON, PAFAH2,
SLC30A2, AL391650.2, PDIK1L, C1orf232, RPS6KA1, LOC124904769, AL512408.1, ZDHHC18, TRNP1, TENT5B, WDTC1, ENSG00000224311, FAM76A, AL020997.5, RPA2, XKR8, AL512288.1, ENSG00000289576, ATP5IF1, SNHG3, RAB42, GMEB1, SRSF4, MATN1-AS1, RN7SL371P,
SNRNP40, ZCCHC17, ADGRB2, AL136115.2, AL136115.1, CCDC28B, EIF3I, TMEM234, ENSG00000290045, MTMR9LP, AL109945.1, SYNC, AC114489.1, AZIN2, TRIM62, ZNF362, AL513327.3, SMIM12, DLGAP3, TMEM35B, ENSG00000284773, C1orf216, AGO1, COL8A2, TRAPPC3,
MAP7D1, EVA1B, AL591845.1, AL596257.1, ZC3H12A, LITATS1, MEAF6, RSPO1, EPHA10, YRDC, C1orf122, MTF1, ENSG00000230955, FHL3, ENSG00000238063, AKIRIN1, PABPC4, NT5C1A, HPCAL4, LOC130932201, COL9A2, ENSG00000213172, ZFP69, EXO5, ENSG00000238287,
GTF2F2P2, RIMS3, ENSG00000272145, LOC100128362, AL391730.2, SLFNL1-AS1, LOC124904158, ENSG00000204060, HIVEP3, ENSG00000287587, FOXJ3, ERMAP, SVBP, SLC2A1, SLC2A1-DT, CFAP144, AL139289.3, PTPRF, IPO13, ENSG00000288573, ATP6V0B, ENSG00000285649, TMEM53, ARMH1, PTCH2,
ENSG00000226499, ZSWIM5, LINC01144, HPDL, TMEM69, KLHL27, POMGNT1, LURAP1, RAD54L, NSUN4, DMBX1, AL135960.1, CMPK1, BEND5, FAF1, MIR4421, MIR6500, EPS15-AS1, EPS15, RAB3B, ZFYVE9, RPL9P12, CC2D1B, AL513218.2, ENSG00000224680,
GPX7, SHISAL2A, ZYG11B, ENSG00000264834, LRP8, ENSG00000225675, MRPL37, CYB5R5, ACOT11, PARS2, DHCR24, ENSG00000233203, AC096536.2, AL353681.1, PLPP3, PRKAA2, AL136985.2, AL592431.1, CYP2J2, ENSG00000229332, NFIA-AS1, MIR6068, LINC01359, PDE4B, DNAI4,
ENSG00000289394, IL23R, ENSG00000238139, PTGER3, ENSG00000235079, ZRANB2, ZRANB2-DT, CRYZ, TYW3, AK5, MIGA1, RNA5SP21, FUBP1, IFI44, HNRNPA1P64, RPL10AP4, ADGRL2, LOC124904808, SPATA1, GNG5, CTBS, ENSG00000284882, MCOLN3, SYDE2, C1orf52,
COL24A1, ODF2L, CLCA1, LOC105378831, AL121989.1, LINC01140, LOC105378842, GBP5, AC093423.2, LRRC8D, ENSG00000225446, LINC02609, ZNF644, HFM1, RN7SL653P, RPAP2, GLMN, RNU4-59P, RPL5, DIPK1A, ENSG00000289544, FNBP1L, ARHGAP29, F3, ENSG00000288736,
ENSG00000232857, ENSG00000235501, TLCD4, TLCD4-RWDD3, AC104453.1, SNX7, ENSG00000280040, FRRS1, RTCA, ENSG00000224616, ENSG00000230946, AC093157.2, S1PR1, ENSG00000289192, MIR7852, VAV3-AS1, RPL7L1P21, STXBP3, TAF13, TMEM167B, TMEM167B-DT, AL356488.2, SCARNA2, CELSR2, SORT1,
ATXN7L2, GSTM4, EPS8L3, AL450468.1, UBL4B, KCNC4, CHIAP2, CIMAP3, WDR77, ATP5PB, INKA2, KCND3, LINC01750, RNU7-70P, MOV10, PTPN22, ENSG00000225650, NGF, MAB21L3, LINC01762, AL390066.1, MIR548AC, MIR320B1, AL157904.1, TENT5C,
TENT5C-DT, TBX15, RPL6P2, AL359915.1, LINC01780, NBPF26, AL592494.1, FCGR1CP, RNVU1-2A, ENSG00000223612, AC245014.1, AC239860.4, ENSG00000244619, ENSG00000289565, POLR3GL, ANKRD34A, TXNIP, LOC124904613, ENSG00000276975, ENSG00000230832, GPHRB, NBPF11, RNVU1-1, ENSG00000280649, ENSG00000206828,
FCGR1A, H3C13, H2BC18, H2BC19P, ENSG00000290791, SV2A, RPL6P31, PLEKHO1, RNU2-17P, C1orf54, MRPS21, ADAMTSL4, MIR4257, ENSA, LOC112268239, CERS2, AL590133.1, GABPB2, SEMA6C, ENSG00000289288, LYSMD1, ENSG00000163156, VPS72, AL391069.1, CGN,
TUFT1, AL365436.2, THEM4, ENSG00000233792, S100A15A, ENSG00000238279, S100A4, MIR8083, CRTC2, AL358472.3, RNU6-179P, NUP210L, AL162591.2, CHRNB2, LOC107985206, ADAM15, SLC50A1, THBS3, GBA1LP, SCAMP3, CLK2, RUSC1, RUSC1-AS1, SYT11, ARHGEF2-AS2,
ARHGEF2-AS1, PMF1, PMF1-BGLAP, BCAN-AS2, CRABP2, METTL25B, ISG20L2, HDGF, ETV3, FCRL5, FCRL3-AS1, CD1A, CD1C, CD1E, OR10K2, OR10T1P, SPTA1, OR6K6, SLAMF9, KCNJ10, ATP1A2, PEX19, SLAMF6, AL121985.1, ENSG00000289121,
ARHGAP30, B4GALT3, SDHC, MIR556, HSD17B7, LOC124904671, AL358115.1, POGK, TADA1, MAEL, ILDR2, RPS17P6, ENSG00000227776, CREG1, ENSG00000227722, SELL, FMO4, MYOCOS, METTL13, MIR199A2, ENSG00000230630, FASLG, PRDX6, PRDX6-AS1, SLC9C2,
RC3H1, RC3H1-DT, KIAA0040, AL590723.1, COP1, ENSG00000236021, C1orf220, ENSG00000273062, ENSG00000289432, FAM20B, ABL2, SOAT1, TOR1AIP2, RPS24P5, ENSG00000251520, AL162431.1, MR1, AL355482.1, LINC01686, SMG7, SMG7-AS1, ARPC5, APOBEC4, PTGS2, ENSG00000273129,
AL138778.1, CFH, ENSG00000289697, ASPM, C1orf53, ENSG00000287989, KIF14, CAMSAP2, RPL34P6, AL358473.1, TMEM9, ENSG00000223774, ARL8A, KDM5B, ENSG00000228288, AC098934.4, RABIF, ADIPOR1, TMEM183A, NPM1P40, ETNK2, GOLT1A, ENSG00000226330, RNA5SP75, RPL13AP11,
CDK18, SLC45A3, RAB29, AC119673.1, PM20D1, ENSG00000285417, LOC124900428, IL10, IL19, YOD1, C4BPA, CR2, CR1, ENSG00000203709, PLXNA2, ENSG00000224260, LAMB3, SYT14, ENSG00000203706, AL034351.3, KCNH1, ENSG00000234233, RCOR3, ENSG00000233626, ATF3,
ENSG00000237980, NSL1, TATDN3, SMYD2, KCTD3, LINC02869, BPNT1, RAB3GAP2, RNU6-403P, AL513314.2, AL929091.1, SUSD4, TP53BP2, ENSG00000288999, SEPTIN7P13, ENSG00000291068, CNIH4, WDR26, MIXL1, LIN9, ENSG00000223282, LOC124904530, ENSG00000288674, CDC42BPA, ENSG00000237193,
ENSG00000278180, ENSG00000227711, LOC105373289, MIR6742, RNF187, ENSG00000279306, ENSG00000215811, RNA5S6, RNA5SP18, LINC02815, RAB4A, RAB4A-AS1, ENSG00000290037, AL160004.1, NUP133, ENSG00000223635, ENSG00000224407, COG2, MIR1182, ENSG00000227934, EGLN1, TSNAX, TSNAX-DT, TSNAX-DISC1, ENSG00000287856,
ENSG00000224436, RN7SL299P, PCNX2, ENSG00000251508, SLC35F3, LOC124904553, AL122008.1, TARBP1, AL161640.1, LOC124900421, AL160408.2, AL732292.2, GPR137B, LGALS8, LGALS8-AS1, AL359921.2, HEATR1, LOC105373223, FMN2, KMO, AL133390.1, ENSG00000272865, ENSG00000289439, ENSG00000225401, AL451007.2,
C1orf202, ENSG00000272195, ENSG00000223353, ENSG00000232793, CHCHD4P5, ZNF695, ENSG00000286747, GCSAML, ENSG00000226191, ENSG00000289367, IDI1, ADARB2, LOC124902532, PITRM1, KLF6, AL513303.1, AC022535.3, AKR1E2, AKR1C2, ENSG00000291045, NET1, ENSG00000270427, ENSG00000232807, IL15RA, IL2RA,
MIR3155A, MIR3155B, LINC02649, LINC02648, ENSG00000285988, LOC105376387, ENSG00000278982, AL390835.1, AL136369.2, UPF2, CDC123, NUDT5, MIR548Q, LOC105376419, LOC105376429, RPSAP7, MINDY3, PRPF38AP2, HACD1, AIFM1P1, MALRD1-AS1, PLXDC2, LOC124902388, SKIDA1, AL358780.1,
ENSG00000279631, BMI1, MSRB2, ENSG00000286924, KIAA1217, ENSG00000228667, PRTFDC1, AL512598.1, ENSG00000285859, GAD2, ENSG00000236894, MKX, BAMBI, MAP3K8, ENSG00000289874, LOC105376479, ENSG00000228816, ITGB1, ITGB1-DT, AL121748.1, PARD3, ENSG00000226386, CUL2, ZNF25, ZNF25-DT,
ZNF33B, LOC105378268, ENSG00000259869, RASGEF1A, ZNF239, ZNF32, ENSG00000224162, AL137026.3, TMEM72, WASHC2C, ENSG00000290460, ENSG00000289299, GDF10, ENSG00000248682, WDFY4, AC060234.3, FAM170B-AS1, OGDHL, ENSG00000226389, ASAH2B, AL589794.2, ZWINT, LOC124902546, CISD1, FAM13C,
CCDC6, TMEM26-AS1, ARID5B, ZNF365, ENSG00000285837, LOC283045, LRRTM3, ENSG00000289325, DNAJC12, RPL26P29, STOX1, LOC101928994, HK1, TACR2, TSPAN15, LOC101929021, PPA1, NPFFR1, NODAL, PRF1, SGPL1, ENSG00000289738, PCBD1, LINC02622, SLC29A3,
CDH23, C10orf105, VSIR, RNU7-38P, ECD, FAM149B1, DNAJC9, DNAJC9-AS1, CFAP70, NDST2, ENSG00000272916, PLAU, C10orf55, ENSG00000232342, AC018511.5, COMTD1, RPS24, LINC00856, AC012560.1, AL583852.1, ZMIZ1, ZMIZ1-AS1, PPIF, AL133481.3, NUTM2B-AS1,
NUTM2E, LOC642361, DYDC2, DYDC1, PRXL2A, CCSER2, SHLD2, AL157893.2, MIR4678, ENSG00000275693, AL157394.3, CH25H, SLC16A12-AS1, PANK1-AS1, HTR7, RPP30, TNKS2, TNKS2-DT, CYP26A1, AL358613.2, PAWRP1, AL365273.1, AL136181.1, TLL2, SLIT1,
FRAT1, ZDHHC16, EXOSC1, UBTD1, ANKRD2, PI4K2A, MARVELD1, SFRP5, GOLGA7B, GOLGA7B-DT, CNNM1, ENTPD7, AL133353.1, BLOC1S2, SEC31B, LZTS2, ENSG00000288844, LBX1, LBX1-AS1, FBXW4, AC010789.2, KCNIP2, ARMH3, LDB1, ELOVL3,
NFKB2, PSD, C10orf95-AS1, SLC68A1, ACTR1A, RNU6-1231P, RPS15AP29, INA, CALHM1, NEURL1, NEURL1-AS1, SH3PXD2A, SLK, ENSG00000289744, LOC102724351, CFAP43, ENSG00000228261, CFAP58, CFAP58-DT, AL360182.2, LOC105378482, AL136368.1, ACSL5, AL139120.1, TCF7L2,
ADRB1, VWA2, HSPA12A, ENSG00000228485, BAG3, INPP5F, PHACTR2P1, PLPP4, FGFR2, ATE1, ENSG00000226864, C10orf88, PSTK, IKZF5, ACADSB, AL160290.1, ENSG00000288757, ENSG00000232334, CHST15, FAM53B, AL731577.2, AL731577.1, AL390236.1, MKI67, LINC01163,
AL355537.1, LOC124902559, EBF3, PPP2R2D, BNIP3, JAKMIP3, ENSG00000235010, INPP5A, CFAP46, ENSG00000224758, ENSG00000289039, ENSG00000289633, ADGRA1, UTF1, ADAM8, ZNF511, ZNF511-PRAP1, PRAP1, FUOM, SIRT3, PSMD13, IFITM5, IFITM3, AC136475.5, ANO9,
RASSF7, LMNTD2, PHRF1, GATD1, GATD1-DT, AP006621.1, CHID1, AP2A2, AC061979.1, BRSK2, CTSD, AC068580.1, ENSG00000250644, AC068580.5, TNNI2, LSP1, TNNT3, CD81-AS1, KCNQ1OT1, MRGPRE, ZNF195, ENSG00000230593, RRM1, TRIM21, ENSG00000291144,
OR52K1, TRIM5, OR52L2P, LOC101927825, RRP8, ILK, AC091564.2, TPP1, ENSG00000255390, COX6CP5, TUB, LMO1, RPL27A, SNORA3A, SNORA3B, DENND2B, AKIP1, TMEM41B, SWAP70, ENSG00000255309, MICAL2, RRAS2, ENSG00000256206, ENSG00000255040, INSC,
PLEKHA7, ENSG00000290957, SERGEF, SAA3P, LDHC, LDHAL6A, TSG101, ENSG00000289499, ENSG00000254966, FANCF, BDNF, ARL14EP, ARL14EP-DT, ENSG00000255427, EHF, ENSG00000289526, SLC1A2-AS1, AC090692.2, LDLRAD3, PRR5L, RAG1, TRAF6, ENSG00000280331, IFTAP, ACCS,
EXT2, TSPAN18-AS1, ENSG00000255267, SLC35C1, MAPK8IP1, AC116021.1, CHRM4, MIR3160-1, MIR3160-2, ZNF408, ARHGAP1, ARFGAP2, DDB2, PTPMT1, FNBP4, OR10AK1P, PRG2, TIMM10, UBE2L6, MIR130AHG, ENSG00000290827, ENSG00000254749, GLYATL1-AS1, FAM111B, ENSG00000289635,
DTX4, RN7SKP192, MRPL16, MS4A5, AP000777.1, ZP1, TMEM109, CD6, LINC02954, DAGLA, LINC02733, ENSG00000254454, AP001363.2, EEF1G, ENSG00000289562, MTA2, GANAB, HNRNPUL2, HNRNPUL2-BSCL2, TMEM223, MIR6514, STX5, STX5-DT, TEX54, ENSG00000256847,
PLAAT5, LGALS12, PLAAT4, PLAAT2, PLAAT3, MACROD1, STIP1, ENSG00000289486, CATSPERZ, CCDC88B, LOC102723878, MIR7155, LINC02723, AP005273.2, SLC22A11, MAP4K2, RPS16P6, SNX15, NAALADL1, ZNHIT2, AP003068.3, ENSG00000278952, MRPL49, FAU, CAPN1,
CAPN1-AS1, CDC42EP2, DPF2, SLC25A45, FAUP4, ENSG00000279243, AP000769.6, ENSG00000290061, MASCRNA, TALAM1, ENSG00000279093, FAM89B, EHBP1L1, ENSG00000289339, KCNK7, MAP3K11, PCNX3, SNX32, CTSW, CCDC85B, FOSL1, GAL3ST3, SF3B2, PACS1, AP006287.2,
KLC2, LOC124902694, SLC29A2, NPAS4, MRPL11, CCS, CCDC87, SSH3, PPP1CA, PTPRCAP, TMEM134, FAM86C2P, ALDH3B1, NDUFS8, GLTC1, TCIRG1, MIR6753, MRGPRF, MRGPRF-AS1, TPCN2, ENSG00000260877, ACTE1P, KRTAP5-7, KRTAP5-8, KRTAP5-14P,
FOLR1-AS1, INPPL1, AP002892.2, ENSG00000238048, PDE2A, ATG16L2, ENSG00000285693, ARHGEF17, FAM168A, PLEKHB1, AP002770.1, ENSG00000256681, AP001372.1, AP001972.4, ARRB1, KLHL35, ENSG00000255326, LINC02761, THAP12, GVQW3, LINC02757, LRRC32, AP003119.3, AP003086.1, NARS2-AS1,
FAM181B, DLG2, TMEM126B, TMEM126A, PICALM, ME3, TMEM135, RAB38, MIR3166, DEUP1, ENSG00000278953, SNORA18, SNORA8, SNORD5, MIR1304, TAF1D, BKGD, ENSG00000284057, PANX1, AP000786.1, ENSG00000255666, ENSG00000288789, ENDOD1, FAM76B, MTMR2,
AP000779.1, CEP126, YAP1, YAP1-DT, RPS6P17, MMP8, DCUN1D5, ENSG00000204403, GUCY1A2, ELMOD1, POGLUT3, ZC3H12C, ENSG00000290078, COLCA1, LOC100132078, LAYN, PPP2R1B, AP001781.1, ALG9, DLAT, ENSG00000271025, BCO2, ENSG00000214264, RNU6-44P, USP28,
ZBTB16, ENSG00000289230, LINC02703, ZPR1, LNC-RHL1, BACE1, FXYD6, FXYD6-FXYD2, IL10RA, SMIM35, SCN2B, ENSG00000255163, CD3G, ATP5MG, AP001267.1, ENSG00000285827, KMT2A, IFT46, ENSG00000255422, DDX6, COX7CP3, CXCR5, UPK2, CENATAC, ENSG00000255121,
SLC37A4, C2CD2L, HINFP, ABCG4, DRC12, THY1, NECTIN1, ENSG00000254854, OAF, TLCD5, GRIK4, ENSG00000289391, MIR100HG, ZNF202, ENSG00000290080, OR8G7P, OR8G5, OR8A2P, PANX3, FYRD1, ESAM, PKNOX2, PKNOX2-DT, EI24, RNU2-35P,
AP000821.1, LOC105369591, TIRAP, TIRAP-AS1, ENSG00000289093, ETS1, MIR6090, ENSG00000288975, LOC101929538, KCNJ5, ARHGAP32, SNX19, JAM3, VPS26B, GLB1L2, B3GAT1, AP001999.3, AP001999.1, ENSG00000256672, WNK1, ENSG00000275811, ADIPOR2, LRTM2, AC005344.1, ENSG00000256902,
TSPAN9, ENSG00000236908, PARP11, AC006063.4, AC005906.2, KCNA5, VWF, CD9, TAPBPL, CD27-AS1, ENSG00000255966, CHD4, ENSG00000285238, ACRBP, LAG3, GPR162, ENO2, PTPN6, U47924.1, C1R, PEX5, AC018653.1, LOC100419928, ENSG00000255977, DPPA3,
C3AR1, CLEC4A, ENSG00000256171, PHC1, AC006581.2, AC006581.1, AC009533.3, CLEC2D, CD69, KLRF2, CLEC7A, OLR1, ENSG00000255958, KLRD1, KLRK1-AS1, KLRK1, PRR4, ENSG00000256237, BCL2L14, CDKN1B, AC008115.1, RPL13AP20, GPRC5A, HEBP1, FAM234B,
GSG1, ENSG00000289766, RN7SKP134, ENSG00000214772, MGST1, LDHB, ENSG00000285854, AC087235.2, ENSG00000278969, LINC02909, KRAS, RASSF8-AS1, AC022509.3, ENSG00000255968, INTS13, ENSG00000247903, BMAL2, ENSG00000290042, MRPS35, ENSG00000256377, KLHL42, MANSC4, ENSG00000274075, DDX11, DDX11-AS1,
ENSG00000291250, FLJ13224, ENSG00000256159, BICD1, BICD1-AS1, FGD4, DNM1L, AC090630.1, AC006197.2, GXYLT1, PRICKLE1, PUS7L, IRAK4, TWF1, NELL2, SLC38A4-AS1, AC025031.4, AMIGO2, PCED1B, ENSG00000258352, AC004466.2, AC121338.2, ENSG00000258051, OR5BJ1P, ADCY6,
ADCY6-DT, DDX23, FKBP11, ENSG00000272822, ARF3, DDN-AS1, DHH-AS1, DHH, TUBA1C, ENSG00000258101, C1QL4, FAM186B, NCKAP5L, BCDIN3D-AS1, LINC02395, AC008147.1, DIP2B, TFCP2, SMAGP, BIN2, SCN8A, NR4A1AS, ENSG00000257649, ENSG00000284883, AC121757.1,
KRT85, KRT73-AS1, ENSG00000258120, KRT1, ENSG00000257343, BTBD10P1, KRT76, KRT3, KRT18, KRT8, PFDN5, ENSG00000288663, MAP3K12, TARBP2, AC023509.3, ATF7-AS1, ATF7, ATF7-NPFF, CALCOCO1, CISTR, HOXC13-AS, HOXC9, HOXC-AS1, HOXC8, FLJ12825,
SMUG1, COPZ1, MIR148B, GPR84, OR10P1, GDF11, DGKA, CDK2, PMEL, AC025162.1, RAB5B, ESYT1, SMARCC2, AC073896.4, NABP2, COQ10A, IL23A, GLS2, ENSG00000285528, LOC390332, TAC3, NAB2, MBD6, DCTN2, ARHGEF25,
AGAP2, TSPAN31, MARCHF9, ENSG00000257921, ENSG00000257953, LINC03235, LOC101927608, LRIG3, LRIG3-DT, USP15, MIR6125, ENSG00000279444, KICS2, ENSG00000243024, TBC1D30, AC025262.4, LEMD3, LOC124902953, ENSG00000255866, HMGA2, HMGA2-AS1, LLPH, LLPH-DT, OSBPL9P5, IFNG-AS1,
ENSG00000257336, LRRC10, BEST3, TSPAN8, THAP2, FAABTP, AC089984.1, TPH2, ENSG00000257497, RN7SL734P, LINC01490, ACSS3, AC091214.1, LRRIQ1, TSPAN19, ENSG00000258815, AC024909.1, AC010201.1, GALNT4, ENSG00000270344, MRPL2P1, LINC02404, PLEKHG7, AC138123.1, SOCS2,
SOCS2-AS1, AC073655.3, MIR5700, TMCC3, NDUFA12, FGD6, USP44, SNRPF, SNRPF-DT, AMDHD1, CCDC38, LTA4H, ENSG00000289949, RN7SKP11, CFAP54, AC007656.2, PAFAH1B2P2, RNU4-41P, SLC9A7P1, APAF1, ANKS1B, AC078916.1, BLTP3B, SCYL2, DEPDC4,
AC063947.1, AC010205.1, ENSG00000258230, DRAM1, AC084398.2, RPL9P24, ENSG00000257254, ENSG00000257994, LINC02401, HSP90B1, TTC41P, MIR3652, UQCC6, ENSG00000289557, NOPCHAP1, NUAK1, RFX4, AC079385.2, ABTB3, LOC124900324, PWP1, ASCL4, ENSG00000257129, SART3, SELPLG,
ALKBH2, ACACB, LINC01486, FAM222A, FAM222A-AS1, ENSG00000286220, ENSG00000290863, CUX2, BRAP, ACAD10, MAPKAPK5, MAPKAPK5-AS1, ENSG00000292259, ERP29, TMEM116, RASAL1, DDX54, RITA1, DRC10, AC089999.2, PLBD2, LOC124900323, SPRING1, ENSG00000290033, HRK,
FBXO21, AC084291.1, KSR2, RFC5, WSB2, VSIG10, TAOK3, SUDS3, LOC124903031, ENSG00000256311, PLA2G1B, P2RX7, CAMKK2, ANAPC5, LOC124903037, RNF34, AC084018.1, SETD1B, LINC01089, BCL7A, LINC02985, MLXIP, LRRC43, B3GNT4, HCAR1,
ARL6IP4, SNRNP35, RILPL1, ENSG00000250091, ENSG00000256827, ENSG00000178882, ENSG00000279071, ENSG00000278973, ENSG00000280444, MIR5188, BRI3BP, AACS, LINC00939, LINC02826, ENSG00000256128, SLC15A4, TMEM132D, AC063926.1, ENSG00000279650, ENSG00000279283, PUS1, ENSG00000255992, EP400, NOC4L, LINC02361
